bone giant cell tumor
Homo sapiens, Rat Genome Database disease ontology annotations

A benign giant cell tumor that results in the presence of multinucleated giant cells.

Identifier: DOID:4305
Synonyms: bone giant cell tumour; giant cell neoplasm of bone; giant cell tumor of bone; giant cell tumour of bone
Parent terms: is a benign giant cell tumor; is a Bone Tissue Neoplasms
Evidence codes: EXP inferred from experiment; IAGP association of genotype and phenotype

Genes annotated directly (1):
- H3-3A (H3.3 histone A): EXP from CTD PMID:24162739; IAGP from ClinVar PMID:27993330
